Organism: Homo sapiens
Source: Harmonizome dataset Pathway Commons Protein-Protein Interactions
Set type: interacting protein
Association: protein-protein associations from low-throughput or high-throughput protein-protein interaction data
Measurement: association by data aggregation

Genes (3):
LRRK1, COX6A2, APP

Gene list: SNX21
sorting nexin family member 21. This gene encodes a member of the sorting nexin family. Members of this family contain a phox (PX) domain, which is a phosphoinositide binding domain, and are involved in intracellular trafficking. This protein does not contain a coiled coil region, like some family members. The specific function of this protein has not been determined. Multiple transcript variants encoding distinct isoforms have been identified for this gene. [provided by RefSeq, Jul 2008] (NCBI Entrez Gene Database, 90203)
Link: http://www.ncbi.nlm.nih.gov/gene/90203
